CXCR5 (Homo sapiens): relations recorded in MSigDB transcription factor motif sets

CXCR5 has its expression controlled by ELK1; FOXO4; GATA1; GATA4; HOXA4; JUN; LEF1; MAZ; MYOD1; REL; RELA; REPIN1; RUNX1; RUNX2; STAT5A; STAT5B; TCF3.